PRKG2 (Homo sapiens): relations recorded in MSigDB transcription factor motif sets

PRKG2 has its expression controlled by ESRRA; FOXO4.